insulin secretion involved in cellular response to glucose stimulus
Homo sapiens, Gene Ontology annotations

The regulated release of proinsulin from secretory granules (B granules) in the B cells of the pancreas; accompanied by cleavage of proinsulin to form mature insulin, in response to a glucose stimulus.

Identifier: GO:0035773
Synonyms: insulin secretion involved in cellular response to glucose
Parent terms: is a insulin secretion; is a establishment of localization in cell; part of cellular response to glucose stimulus
Aspect: biological process
Evidence codes: IBA biological aspect of ancestor; IDA direct assay; IEA electronic annotation; ISS sequence or structural similarity

Genes annotated directly (7):
- RAB11FIP5 (RAB11 family interacting protein 5): involved in, ISS
- PTPRN (protein tyrosine phosphatase receptor type N): involved in, ISS; IBA
- RAB11B (RAB11B, member RAS oncogene family): involved in, ISS; IEA
- PTPRN2 (protein tyrosine phosphatase receptor type N2): involved in, ISS; IBA; IEA
- SELENOT (selenoprotein T): involved in, ISS
- CLTRN (collectrin, amino acid transport regulator): acts upstream of positive effect, IDA PMID:16330323
- RAB11FIP2 (RAB11 family interacting protein 2): involved in, ISS; IEA

Genes annotated directly: involved in, IEA (4):
CGA, FSHB, PRKACA, FSHR
